ferroxidase activity
Xenopus laevis, Gene Ontology annotations

Catalysis of the reaction: 4 Fe2+ + 4 H+ + O2 = 4 Fe3+ + 2 H2O.

Identifier: GO:0004322
Parent terms: is a oxidoreductase activity, acting on metal ions, oxygen as acceptor
Aspect: molecular function
Evidence codes: IEA electronic annotation

Genes annotated directly: enables, IEA (6):
- fth1.2.L (ferritin, heavy polypeptide 1, gene 2 L homeolog)
- fth1.L (ferritin, heavy polypeptide 1, gene 1 L homeolog)
- fth1.S (ferritin, heavy polypeptide 1, gene 1 S homeolog)
- fthi.S (ferritin heavy chain 1 S homeolog)
- fxn.L (frataxin L homeolog)
- hephl1.L (hephaestin like 1 L homeolog)
